Compound: simvastatin
Species: Homo sapiens
Database: DSigDB
Evidence: approved drug, ChEMBL activity

Targets (9):
- CYP1A2 (cytochrome P450 family 1 subfamily A member 2)
- CYP2C19 (cytochrome P450 family 2 subfamily C member 19)
- CYP2C9 (cytochrome P450 family 2 subfamily C member 9)
- CYP2D6 (cytochrome P450 family 2 subfamily D member 6 (gene/pseudogene))
- CYP3A4 (cytochrome P450 family 3 subfamily A member 4)
- HMGCR (3-hydroxy-3-methylglutaryl-CoA reductase)
- IDH1 (isocitrate dehydrogenase (NADP(+)) 1): Potency 7307.8 nM
- NR2E3 (nuclear receptor subfamily 2 group E member 3): IC50 1164.0 nM
- TARDBP (TAR DNA binding protein): Potency 14125.4 nM
